Organism: Homo sapiens
Source: ChEA3 tissue library, fibroblast
Content: genes co-expressed with the factor in samples of this tissue

Co-expressed genes (300):
FAAP20, ZFTRAF1, NAT14, TMUB1, UBALD1, TMEM259, TBC1D17, CCDC106, TRIR, CTXN1, MIB2, PIN1, GAK, MZT2B, REPIN1, FKBP8, IRF2BP1, CYBA, CTB-50L17.10, SCAF1, EDF1, ZNF865, NR2F6, PTOV1, PPP1R16A,
TNK2, NECTIN2, RBM42, BAX, TRABD, CCDC124, ZNF787, EVA1B, SLC75A1, DAPK3, MED25, MCRIP1, PPP1R37, SLC12A9, MZT2A, SIPA1, STRN4, USF2, PLEKHH3, ATP5F1D, SNRNP70, FASTK, CPTP, PRKD2, NCKAP5L,
TMEM240, DMWD, LRCH4, RABL6, SUPT5H, EVI5L, ZNF358, NOP53, BCAR1, GPSM1, RHOT2, WBP2, MGRN1, TBKBP1, SYMPK, CACTIN, TRIP6, FBXL19, PNPLA6, SH2B1, ITM2C, MMP17, CDC42EP5, INTS11, SCAND1,
MIER2, POLRMT, LZTS2, SELENOO, CCDC85B, SCAMP4, ARF5, TSC22D4, CDC34, MAP2K2, GRAMD1A, TRIM11, SF3A2, RFNG, PKN1, BTBD2, AKAP8L, SH3GLB2, KLF16, HSPB1, GIPC1, PRCC, DOT1L, CPSF1, CSNK1D,
MED16, MBOAT7, GPR137, STUB1, SLC4A2, KIFC2, FLYWCH1, ZNF205, ATP13A1, TLE5, GRINA, PTDSS2, CROCCP2, SLC22A17, GLI4, SCAP, CROCC, REXO1, SIX5, KMT2B, PWWP2B, UBXN6, TBC1D10B, H1-10, HDAC5,
SPNS1, RUSF1, SGTA, PRR5, ARL8A, PPP1R12C, CLEC11A, BSG, FZD2, MAP3K10, SPHK2, SDF4, PGLS, MCRIP2, TTYH3, DPP7, GRIPAP1, LONP1, STK11, RAB11B, ZNF775, CORO1B, KIAA2013, PTMS, STARD10,
ABHD17A, ATG4B, GNB2, MPST, CAPN15, AGRN, BRSK1, FAM234A, XAB2, SPEG, LY6E, R3HDM4, NAPA, PIK3R2, VPS18, TP53I13, CD248, FAM171A2, MEIS3, ARMC5, DOHH, OBSL1, HGS, SSBP4, NLGN2,
PTPA, DTX3, LMTK3, AP2A1, SPINDOC, ZNF628, PIGQ, CSNK1E, NR1H2, OLFM2, RPL8, FAM3A, CLASRP, CBARP, MAP1S, DNAJB2, NYAP1, SEMA4C, PRR12, ARFGAP1, SCRIB, BBC3, EIF3G, FAM193B, EPN1,
PPP2R3B, DMPK, NFKBIL1, RHBDF1, TPRN, CSNK1G2, NAA60, ISOC2, SLC39A3, FLOT2, CPT1C, GTPBP6, BBLN, MRPS34, BICRA, INTS1, MRPL4, KDM4B, ATG2A, ZBTB45, TMEM132A, SOX12, ADGRB2, RERE, HOMER3,
MROH1, IQSEC2, UNC93B1, SLC66A2, RPL18, ZBTB7B, TSR3, OGFR, EGLN2, BAD, PRKCSH, MRPL23, PITPNM1, FBXO44, DLG4, SLC25A29, JRK, GABBR1, NPDC1, SLX9, PHF1, AGPAT1, MAGED4B, REEP2, KLC2,
PHLDA3, ATP13A2, ZNF316, LMF2, BRF1, ZNF282, ABCC10, RHBDD3, ULK1, RNF220, MAP7D1, NME3, SLC38A10, USP20, MEGF8, PELP1, FSCN1, RPS15, CASKIN2, ABHD8, TAB1, CTBP1, TMEM121, TMEM129, BAG6,
LRP3, PLD3, PPFIA3, HSPBP1, CAPN1, INTS15, AC012314.1, AC012314.2, AC012314.3, AC012314.4, AC012314.5, AC012314.6, CTDP1, ATP6V0C, ARHGEF1, ZNF385A, TAF6, ANAPC2, ZSWIM4, ZNF687, MAN2B1, ZBTB12, GATD1, IRF3, STARD3

Transcription factor: ZNF444 (zinc finger protein 444)
